# Athabaskan brainstem dysgenesis syndrome

Organism: Caenorhabditis elegans
Source: Alliance of Genome Resources disease annotations
Evidence codes: IEA electronic annotation

A brain disease that is characterized by brainstem dysgenesis, has material basis in homozygous mutations in the HOXA1 gene.

Associated genes (1):
- ceh-13 (Homeobox protein ceh-13): implicated via orthology, IEA based on HOXA1 (Hsa), Hoxa1 (Mmu)

Identifier: DOID:0050682
Synonyms: ABDS; Athabaskan brainstem dysgenesis; HOXA1-RELATED CONDITION; HOXA1-RELATED DISORDER; HUMAN HOXA1 SYNDROMES; Navajo brainstem syndrome
Parent terms: is a autosomal recessive disease; is a sensorineural hearing loss; is a ocular motility disease; is a Nervous System Malformations; is a brain disease
